# autoimmune interstitial lung, joint, and kidney disease

Organism: Homo sapiens
Source: Rat Genome Database disease ontology annotations
Evidence codes: IAGP association of genotype and phenotype; ISS sequence or structural similarity

An autoimmune disease that is characterized by interstitial lung disease, inflammatory arthritis, and immune complex-mediated renal disease and that has material basis in heterozygous mutation in the COPA gene on chromosome 1q23.

Genes annotated directly (2):
- COPA (coat protein complex I subunit alpha): IAGP from ClinVar; IAGP from OMIM; IAGP from ClinVar PMID:17576681; 5 more
- OAS2 (2'-5'-oligoadenylate synthetase 2): IAGP from OMIM

Identifier: DOID:0081242
Synonyms: AILJK; autoimmune interstitial lung disease-arthritis syndrome; autoinflammation and autoimmunity, systemic with immune dysregulation; COPA-RELATED CONDITION; COPA syndrome
Parent terms: is a autosomal dominant disease; is a interstitial lung disease; is a autoimmune disease; is a kidney disease; is a primary immunodeficiency disease; is a arthritis
